GO term: G protein-coupled enkephalin receptor activity
Species: Homo sapiens
Database: Gene Ontology annotations
Description: Combining with an enkephalin, and transmitting the signal across the membrane by activating an associated G-protein. A enkephalin is a pentapeptide (Tyr-Gly-Gly-Phe-Met or Tyr-Gly-Gly-Phe-Leu) involved in regulating nociception in the body.
Identifier: GO:0038046
Parent terms: is a G protein-coupled opioid receptor activity; is a G protein-coupled peptide receptor activity
Aspect: molecular function
Evidence codes: IBA biological aspect of ancestor; IEA electronic annotation; IMP mutant phenotype

Genes annotated directly (1):
- OPRD1 (opioid receptor delta 1): enables, IMP PMID:9548483; IEA; IBA
